Disease: neurodevelopmental disorder with microcephaly, absent speech, and hypotonia
Species: Drosophila melanogaster
Database: Alliance of Genome Resources disease annotations
Description: An autosomal recessive intellectual developmental disorder that is characterized by global developmental delay, hypotonia with virtually no motor skill acquisition, and profoundly impaired intellectual development with absent speech and that has material basis in homozygous or compound heterozygous mutation in the FLVCR1 gene on chromosome 1q32.
Identifier: DOID:0051030
Synonyms: NEDMISH
Parent terms: is a autosomal recessive intellectual developmental disorder; is a microcephaly; is a Muscle Hypotonia; is a speech disorder
Evidence codes: IEA electronic annotation

Associated genes (1):
- HisT (Histamine transporter): implicated via orthology, IEA based on FLVCR1 (Hsa)
